Organism: Mus musculus
Source: MSigDB 2026.2.Mm, Mammalian Phenotype Ontology

Members (46):
Mcidas, Vax1, Kif6, Arl6, Ulk4, Cfap54, Zmynd10, Cfap70, Rsph9, Odad3, Hoatz, Pdcd6ip, Jhy, Gmnc, Ccdc39, Ntn1, Bbs1, Dll3, Dnah9, Vit, Dnaaf2, Kif19a, Ccdc88c, Cwh43, Pfdn5,
Foxj1, Ak9, Rnd3, Hydin, Msi1, Trip6, Dnaaf5, Cetn2, Rfx4, Bbs7, Ccp110, Col18a1, Sox2, Bicd2, Cep55, Lpo, E2f5, Tmem67, Mks1, Napa, Dlg5

Set: MP_ABNORMAL_EPENDYMA_MORPHOLOGY
any structural anomaly of the cellular membrane that lines the brain ventricles and the central canal of the spinal cord
Exact source: MP:0002653
